Organism: Homo sapiens
Source: Enrichr library Rummagene signatures
Set type: gene sets mined from supplementary tables of open-access papers
Resource: https://rummagene.com/

Labelled down (57):
- GALNS (galactosamine (N-acetyl)-6-sulfatase)
- COMTD1 (catechol-O-methyltransferase domain containing 1)
- INTS1 (integrator complex subunit 1)
- RAB34 (RAB34, member RAS oncogene family)
- GIPC1 (GIPC PDZ domain containing family member 1)
- PRSS8 (serine protease 8)
- DNPH1 (2'-deoxynucleoside 5'-phosphate N-hydrolase 1)
- CNOT3 (CCR4-NOT transcription complex subunit 3)
- SLC37A4 (solute carrier family 37 member 4)
- HCAR1 (hydroxycarboxylic acid receptor 1)
- PKN1 (protein kinase N1)
- OAF (out at first homolog)
- APOBEC3G (apolipoprotein B mRNA editing enzyme catalytic subunit 3G)
- ADAMTSL4 (ADAMTS like 4)
- LGMN (legumain)
- ERCC1 (ERCC excision repair 1, endonuclease non-catalytic subunit)
- SREBF1 (sterol regulatory element binding transcription factor 1)
- MGAT1 (alpha-1,3-mannosyl-glycoprotein 2-beta-N-acetylglucosaminyltransferase)
- ABCA2 (ATP binding cassette subfamily A member 2)
- HRK (harakiri, BCL2 interacting protein)
- DHRS11 (dehydrogenase/reductase 11)
- GPT2 (glutamic--pyruvic transaminase 2)
- GSTT1 (glutathione S-transferase theta 1)
- TRAF7 (TNF receptor associated factor 7)
- GJB4 (gap junction protein beta 4)
- APOBEC3F (apolipoprotein B mRNA editing enzyme catalytic subunit 3F)
- TST (thiosulfate sulfurtransferase)
- TMBIM1 (transmembrane BAX inhibitor motif containing 1)
- APOBEC3D (apolipoprotein B mRNA editing enzyme catalytic subunit 3D)
- DBNDD1 (dysbindin domain containing 1)
- JPH2 (junctophilin 2)
- ASF1B (anti-silencing function 1B histone chaperone)
- MAP7D1 (MAP7 domain containing 1)
- PHC2 (polyhomeotic homolog 2)
- ADAM8 (ADAM metallopeptidase domain 8)
- APOBEC3B (apolipoprotein B mRNA editing enzyme catalytic subunit 3B)
- TRIB3 (tribbles pseudokinase 3)
- NIBAN2 (niban apoptosis regulator 2)
- MAP2K2 (mitogen-activated protein kinase kinase 2)
- SLC33A2 (solute carrier family 33 member 2)
- NPDC1 (neural proliferation, differentiation and control 1)
- DPP7 (dipeptidyl peptidase 7)
- AIP (AHR interacting HSP90 co-chaperone)
- RNF181 (ring finger protein 181)
- LRP5 (LDL receptor related protein 5)
- APOBEC3H (apolipoprotein B mRNA editing enzyme catalytic subunit 3H)
- PSMB9 (proteasome 20S subunit beta 9)
- MAF1 (MAF1 negative regulator of RNA polymerase III)
- DHPS (deoxyhypusine synthase)
- ATP5F1D (ATP synthase F1 subunit delta)
- FCHO1 (FCH and mu domain containing endocytic adaptor 1)
- PITPNM1 (phosphatidylinositol transfer protein membrane associated 1)
- SCNN1A (sodium channel epithelial 1 subunit alpha)
- DHRS3 (dehydrogenase/reductase 3)
- MB (myoglobin)
- DGAT1 (diacylglycerol O-acyltransferase 1)
- CST3 (cystatin C)

Set: PMC3806867-pone.0077232.s004.xlsx-VENNTURE Gene List DOWN-9
Study: PMC3806867
